Organism: Homo sapiens
Source: miEAA, NPInter mature

microRNAs (13):
- hsa-miR-128-3p
- hsa-miR-130a-3p
- hsa-miR-15b-3p
- hsa-miR-1915-3p
- hsa-miR-3190-5p
- hsa-miR-493-3p
- hsa-miR-502-3p
- hsa-miR-526b-3p
- hsa-miR-548k
- hsa-miR-552-3p
- hsa-miR-573
- hsa-miR-627-5p
- hsa-miR-657

microRNA set: CYB5D1
